Structure: cortical renal tubule of mature nephron group
Species: Mus musculus
Database: Alliance of Genome Resources curated wild-type expression
Identifier: EMAPA:31566
Parent terms: part of cortical renal tubule
Child terms with annotated genes: renal proximal convoluted tubule (223); distal convoluted tubule (79); distal straight tubule of renal cortex (57); renal connecting tubule of mature nephron (1)
Aspect: anatomical structure

Genes expressed here (40):
- Ace2 (angiotensin converting enzyme 2): (TS26, RNA in situ)
- Acox1 (acyl-Coenzyme A oxidase 1, palmitoyl): (TS26, RNA in situ); (TS28, RNA in situ)
- Acox2 (acyl-Coenzyme A oxidase 2, branched chain): (TS28, RNA in situ)
- Ak4 (adenylate kinase 4): (TS26, RNA in situ)
- Aldh9a1 (aldehyde dehydrogenase 9, subfamily A1): (TS28, RNA in situ)
- Aldob (aldolase B, fructose-bisphosphate): (TS26, RNA in situ)
- Ass1 (argininosuccinate synthetase 1): (TS26, RNA in situ)
- Bsnd (barttin CLCNK type accessory beta subunit): (TS28, RNA in situ)
- Ca2 (carbonic anhydrase 2): (TS26, RNA in situ)
- Casr (calcium-sensing receptor): (TS26, RNA in situ)
- Cdh1 (cadherin 1): (TS26, RNA in situ)
- Clcn5 (chloride channel, voltage-sensitive 5): (TS26, RNA in situ)
- Cpt1a (carnitine palmitoyltransferase 1a, liver): (TS26, RNA in situ)
- Dab2 (disabled 2, mitogen-responsive phosphoprotein): (TS26, RNA in situ)
- Eci2 (enoyl-Coenzyme A delta isomerase 2): (TS28, RNA in situ)
- Fxyd2 (FXYD domain-containing ion transport regulator 2): (TS26, RNA in situ)
- Glud1 (glutamate dehydrogenase 1): (TS26, RNA in situ)
- Gpx6 (glutathione peroxidase 6): (TS26, RNA in situ)
- Gss (glutathione synthetase): (TS26, RNA in situ); (TS28, RNA in situ)
- Gsta4 (glutathione S-transferase, alpha 4): (TS26, RNA in situ)
- Hnf4a (hepatic nuclear factor 4, alpha): (TS28, RNA in situ)
- Igsf5 (immunoglobulin superfamily, member 5): (TS26, RNA in situ)
- Lig1 (ligase I, DNA, ATP-dependent): (TS28, RNA in situ)
- Lrp2 (low density lipoprotein receptor-related protein 2): (TS28, RNA in situ); (TS26, RNA in situ)
- Map2k2 (mitogen-activated protein kinase kinase 2): (TS26, RNA in situ)
- Mdh1 (malate dehydrogenase 1, NAD (soluble)): (TS26, RNA in situ)
- Me3 (malic enzyme 3, NADP(+)-dependent, mitochondrial): (TS28, RNA in situ)
- Nr1h4 (nuclear receptor subfamily 1, group H, member 4): (TS28, RNA in situ)
- Plau (plasminogen activator, urokinase): (TS26, RNA in situ)
- S100g (S100 calcium binding protein G): (TS28, RNA in situ); (TS27, RNA in situ)
- Sdhd (succinate dehydrogenase complex, subunit D, integral membrane protein): (TS26, RNA in situ)
- Slc12a8 (solute carrier family 12 (potassium/chloride transporters), member 8): (TS26, RNA in situ); (TS28, RNA in situ)
- Slc13a3 (solute carrier family 13 (sodium-dependent dicarboxylate transporter), member 3): (TS28, RNA in situ)
- Slc16a12 (solute carrier family 16 (monocarboxylic acid transporters), member 12): (TS26, RNA in situ)
- Slc25a30 (solute carrier family 25, member 30): (TS26, RNA in situ)
- Slc41a2 (solute carrier family 41, member 2): (TS26, RNA in situ)
- Slc6a15 (solute carrier family 6 (neurotransmitter transporter), member 15): (TS26, RNA in situ)
- Slc6a19 (solute carrier family 6 (neurotransmitter transporter), member 19): (TS26, RNA in situ)
- Tnnc1 (troponin C, cardiac/slow skeletal): (TS28, RNA in situ)
- Tpi1 (triosephosphate isomerase 1): (TS26, RNA in situ)

Further genes annotated to more specific terms (246):
0610005C13Rik, Aadac, Aadat, Aard, Abcf1, Acaa1b, Acaa2, Acadm, Acat2, Ace, Acsm1, Actc1, Adamts16, Adamts4, Adh1, Adk, Afm, Afp, Akr1c6, Aktip, Aldh1a2, Aldh1l1, Aldh4a1, Anapc11, Anpep,
Apom, App, Aqp1, Aqp11, Arhgap24, Atp6v1e1, Bax, Bcar1, Bcl2, Bdh2, Bmp7, C1qbp, Ca12, Ca15, Ca4, Calb1, Calm2, Ccdc198, Ccnd1, Cd83, Cdh11, Cdkn1c, Cgref1, Clcnka, Cldn1,
Cldn10, Cldn2, Cldn6, Cldn8, Clrn3, Clu, Cnnm2, Coxfa4, Crip2, Cryl1, Ctnnb1, Cycs, Cyp27b1, Cyp2j5, Dld, Dlst, Dstyk, Eda2r, Enpp2, Epha1, Extl3, Ezr, Fabp3, Fbp1, Fbp2,
Fgfr1, Fgfr2, Fmo2, Folr1, Foxj2, Gclc, Gcnt1, Gk, Gm2a, Got2, Gpd1, Gsn, Gsr, Gsta1, Gtf2ird1, Hdc, Hes5, Hmox1, Hmox2, Hnf1b, Hoxa13, Hpgd, Hsd3b5, Id2, Id3,
Idh1, Idh3a, Ing4, Irx1, Irx2, Itga7, Itga8, Itln1, Kcnj1, Kcnj15, Kcnj16, Klf9, Krt8, Lamb1, Limk2, Lmo4, Lrrk2, Ly6a, Lzts2, Mapk1, Mapk3, Mmrn1, Mt1, Mtor, Napsa,
Nat8f1, Ndel1, Ostf1, Pcbd1, Pcdh9, Pdha1, Pgrmc1, Phpt1, Pkd2, Por, Pou3f3, Ppm1l, Prdx1, Prdx5, Prodh2, Pter, Ptgs2, Ptk2, Ptpn12, Pvalb, Rbm47, Rcc1, Rorc, Rsf1, Sap18,
Satb2, Scin, Scnn1b, Scpep1, Slc10a6, Slc12a1, Slc12a3, Slc13a1, Slc14a1, Slc14a2, Slc16a7, Slc17a3, Slc18a1, Slc19a1, Slc1a4, Slc22a1, Slc22a12, Slc22a13, Slc22a19, Slc22a2, Slc22a22, Slc22a6, Slc22a7, Slc23a1, Slc23a2,
Slc25a3, Slc25a5, Slc27a2, Slc2a2, Slc2a9, Slc33a1, Slc34a1, Slc35a3, Slc35b1, Slc38a3, Slc38a5, Slc39a8, Slc3a1, Slc43a2, Slc47a1, Slc4a11, Slc4a4, Slc5a1, Slc5a2, Slc5a3, Slc60a2a, Slc67a1, Slc6a13, Slc6a18, Slc6a20b,
Slc7a13, Slc7a9, Slc8a1, Slc9a2, Slc9a3, Slco1a1, Slco1a6, Slco4c1, Snrpa1, Sord, Sostdc1, Spp1, Spp2, Steap2, Stk39, Syne4, Tcf21, Tcn2, Tfap2b, Tfe3, Timm8b, Tinag, Tmem176a, Tmprss2, Tmt1b,
Tns1, Traf7, Trim2, Trim44, Ttr, Ube2k, Ugt1a2, Ugt1a6b, Ugt2b34, Ugt2b37, Umod, Uqcrc1, Vangl2, Vdr, Vil1, Vill, Vim, Vwa2, Wnk1, Zbtb7a, Zfp91
